hereditary sensory and autonomic neuropathy type 9
Homo sapiens, Alliance of Genome Resources disease annotations

A hereditary sensory and autonomic neuropathy characterized by global developmental delay, intellectual disability, hypotonia, dysarthria, abnormal gait, hyporeflexia, and central hypoventilation or apnea that has material basis in homozygous or compound heterozygous mutation in the TECPR2 gene on chromosome 14q32. Additional symptoms due to peripheral neuropathy or autonomic dysfunction are more variable.

Identifier: DOID:0110801
Synonyms: autosomal recessive spastic paraplegia 49; autosomal recessive spastic paraplegia type 49; hereditary sensory and autonomic neuropathy type IX; hereditary sensory and autonomic neuropathy type IX, with developmental delay; hereditary spastic paraplegia 49; HSAN9
Parent terms: is a hereditary sensory and autonomic neuropathy; is a autosomal recessive disease; is a hereditary spastic paraplegia
Evidence codes: IAGP association of genotype and phenotype

Associated genes (1):
- TECPR2 (tectonin beta-propeller repeat containing 2): implicated, IAGP
